Phenotype: decreased cell migration
Species: Mus musculus
Database: Mouse Genome Informatics, Mammalian Phenotype annotations of single-gene genotypes
Description: reduced or slower movement of cells from one site to another, often occurring during developmental or chemotactic processes
Identifier: MP:0011805
Synonyms: reduced cell migration
Parent terms: is a abnormal cell migration
Child terms with annotated genes: decreased lung endothelial cell migration (3); decreased fibroblast cell migration (37); decreased cell chemotaxis (11); decreased podocyte motility (1); decreased keratinocyte migration (6)

Genes whose perturbation gives this phenotype (9):
- Esyt2 (extended synaptotagmin-like protein 2): Esyt2<Gt(AN0678)Wtsi>/Esyt2<Gt(AN0678)Wtsi> PMID:25486202
- Cd22 (CD22 antigen): Cd22<tm3Lnit>/Cd22<tm3Lnit> PMID:23836650
- Bcas3 (BCAS3 microtubule associated cell migration factor): Bcas3<tm1.1Msin>/Bcas3<tm1.1Msin> PMID:29618843
- Btbd7 (BTB domain containing 7): Btbd7<tm1.1Kmy>/Btbd7<tm1.1Kmy> PMID:28506999
- Cdc42ep1 (CDC42 effector protein 1): Cdc42ep1<tm1Yxz>/Cdc42ep1<tm1Yxz> PMID:24451259
- Setd3 (SET domain containing 3): Setd3<tm1.1(NCOM)Mfgc>/Setd3<tm1.1(NCOM)Mfgc> PMID:30626964
- Nox1 (NADPH oxidase 1): Nox1<tm1Cyn>/Y PMID:23749776
- Hhipl1 (hedgehog interacting protein-like 1): Hhipl1<tm1a(KOMP)Wtsi>/Hhipl1<tm1a(KOMP)Wtsi> PMID:31163988
- Sox10 (SRY (sex determining region Y)-box 10): Sox10<tm1Weg>/Sox10<tm1Weg> PMID:23643381

Further genes annotated to more specific terms (52):
Ager Aggf1 Appl1 Appl2 Arhgap45 Arhgef28 Arhgef7 Arid5b Arpc3 Cav1 Ccdc8 Cd151 Clic4 Cyld Dcbld2 Egfr Ehd1 Flnb Fndc3b Fzr1 Gmfg Ilk Itgb1 Lgals7 Map3k1
Mrc2 Mtss1 Myo9a Ncoa3 Nfkb2 Nono Palld Pecam1 Plec Plg Ppm1a Ptk2 Rab13 Rapgef1 Rhob S1pr1 Schip1 Sdc4 Sgpl1 Spp1 Strip1 Syne2 Tmem102 Vcam1 Wdpcp
Zfand5 Zyx
